IER3 (Homo sapiens): relations recorded in curated interaction databases

IER3 interacts with APP (BioGRID) [PMID 21244100, 21832049]; AQP2 (BioGRID) [PMID 28931009]; BAG6 (BIND/IntAct) [PMID 15451437]; CAMLG (BIND/IntAct) [PMID 15451437]; CD79A (IntAct/BioGRID) [PMID 32296183]; CISD2 (IntAct/BioGRID) [PMID 32296183]; DDX39A (BioGRID) [PMID 32393512]; FHL2 (BioGRID) [PMID 26973248]; FKBP7 (IntAct/BioGRID) [PMID 32296183]; GLP1R (BioGRID) [PMID 28597972]; HNRNPH1 (BioGRID) [PMID 26760575]; MAPK1 (IntAct/BioGRID/HPRD) [PMID 12356731, 16456541]; MAPK3 (BioGRID/HPRD) [PMID 12356731]; MCL1 (BIND/IntAct) [PMID 15451437]; MDM2 (BioGRID) [PMID 26973248]; PML (BioGRID) [PMID 15855159]; PPP2CA (IntAct) [PMID 16456541]; PPP2R5B (IntAct/BioGRID/HPRD) [PMID 16456541]; PPP2R5C (IntAct/BioGRID/HPRD) [PMID 16456541]; PRNP (IntAct/BioGRID) [PMID 18482256]; PTPA (BioGRID) [PMID 16456541]; RELA (IntAct) [PMID 18191642]; SGTA (IntAct/BioGRID) [PMID 32296183]; SLC13A4 (IntAct/BioGRID) [PMID 32296183]; TMBIM6 (IntAct/BioGRID) [PMID 32296183].
IER3 interacts with TMX2 (IntAct/BioGRID) [PMID 32296183]; TNFSF10 (BIND/IntAct) [PMID 15451437]; ZC3H12B (BioGRID) [PMID 30988100].